Organism: Homo sapiens
Source: Enrichr library GO Biological Process 2026
Set type: genes annotated to a Gene Ontology biological process
Resource: http://www.geneontology.org/

Genes (73):
ACAA2 ACVR1 AKT1 AR ASAH2 BAK1 BCL2 BCL2L1 BDNF BIRC6 BMP4 CFLAR CLU CSNK2A1 CSNK2A2 CX3CL1 CX3CR1 DDX3X FXN FZD9 GATA4 GHITM GPX1 GSTP1 HERPUD1
HGF HSPA1A HTT IFI6 IGF1 ITGA6 ITGAV LGALS3 MAPK8IP2 MAZ MMP9 MPV17L NOC2L NOL3 NR4A2 OPA1 PARK7 PELI3 PHIP PINK1 PLAUR PPEF2 PPIF PRELID1 PRKN
PSMD10 PSME3 QARS1 RB1 RELA RIPK1 SCG2 SH3RF1 SIAH2 SLC25A5 SLC35F6 SRC TCF7L2 TGFBR1 THBS1 TMBIM6 TMEM14A TNF TPT1 TRIAP1 URI1 WNT16 ZMYND11

Set: Negative Regulation of Apoptotic Signaling Pathway (GO:2001234)
